compound 21 [PMID: 34141085]
Homo sapiens, Probes & Drugs

Targets (4):
- CYP2C19 (cytochrome P450 family 2 subfamily C member 19): biochemical pActivity 4.44
- CYP2C9 (cytochrome P450 family 2 subfamily C member 9): biochemical pActivity 4.08
- TNKS (tankyrase): inhibitor; biochemical pActivity 8.4
- TNKS2 (tankyrase 2): inhibitor; biochemical pActivity 7.2
